Organism: Homo sapiens
Source: Gene Ontology annotations
Aspect: biological process
Evidence codes: IDA direct assay

Genes annotated directly (1):
- NUDT18 (nudix hydrolase 18): involved in, IDA PMID:22556419

GO term: dADP catabolic process
The chemical reactions and pathways resulting in the breakdown of dADP, deoxyadenosine diphosphate (2'-deoxyadenosine 5'-diphosphate).
Identifier: GO:0046057
Synonyms: dADP breakdown; dADP catabolism; dADP degradation
Parent terms: is a purine deoxyribonucleotide catabolic process; is a purine deoxyribonucleoside diphosphate catabolic process; is a deoxyribonucleoside diphosphate catabolic process; is a dADP metabolic process
